GO term: actin filament branching
Species: Bos taurus
Database: Gene Ontology annotations
Description: The formation of daughter actin filament branches at an angle on the sides of preexisting mother filaments.
Identifier: GO:0090135
Parent terms: is a actin filament organization
Aspect: biological process
Evidence codes: IEA electronic annotation

Genes annotated directly (1):
- CORO1B (coronin 1B): involved in, IEA
